Relations of Homo sapiens C6orf47 in MSigDB transcription factor motif sets, through Pathway Commons

C6orf47 has its expression controlled by ELK1; ESRRA; ETS2; REPIN1; SF1; ZEB1.